Organism: Pseudomonas syringae pv. tomato DC3000
Source: iModulonDB, dataset modulome
Method: independent component analysis of an RNA expression compendium
Expression variance explained: 0.89%

Member genes:
- PSPTO_RS01705: DUF1534 domain-containing protein
- PSPTO_0470: 3'-5' exonuclease [Replication, recombination and repair]
- PSPTO_0471: CBS domain-containing protein [Signal transduction mechanisms]
- PSPTO_0536: bifunctional diguanylate cyclase/phosphodiesterase [Signal transduction mechanisms]
- PSPTO_0728: aldehyde dehydrogenase [Energy production and conversion]
- PSPTO_RS04585: TIGR03750 family conjugal transfer protein
- PSPTO_1614: hypothetical protein
- PSPTO_1623: DUF485 domain-containing protein [Function unknown]
- PSPTO_1624: cation acetate symporter [Function unknown]
- PSPTO_RS08605: DUF1534 domain-containing protein
- PSPTO_1768: MarR family transcriptional regulator [Transcription]
- acs (PSPTO_1825): acetate--CoA ligase [Nucleotide transport and metabolism]
- PSPTO_RS21615: DUF1534 domain-containing protein
- PSPTO_RS22150: hypothetical protein
- PSPTO_4637: YbdD/YjiX family protein [Function unknown]
- cstA (PSPTO_4638): carbon starvation protein A [Signal transduction mechanisms]
- PSPTO_4849: Flp family type IVb pilin [Function unknown]
- cpaB (PSPTO_4850): Flp pilus assembly protein CpaB [Intracellular trafficking, secretion, and vesicular transport]
- PSPTO_4851: type II and III secretion system protein family protein [Intracellular trafficking, secretion, and vesicular transport]
- PSPTO_4852: hypothetical protein [Intracellular trafficking, secretion, and vesicular transport]
- PSPTO_4853: CpaF family protein [Intracellular trafficking, secretion, and vesicular transport]
- PSPTO_4854: type II secretion system F family protein [Intracellular trafficking, secretion, and vesicular transport]
- PSPTO_4855: type II secretion system F family protein [Cell motility]
- PSPTO_4857: DUF3613 domain-containing protein [Function unknown]

iModulon: Carbon Starvation-1 iModulon
Function: Carbon starvation response: carbon starvation protein A, acetate utilization; pilin assembly: tadABCZ (homologs), rcpAC (homologs), flp family type IVb pilin
Category: Metabolism
